Organism: Drosophila melanogaster
Source: GTRD 18.06
Method: at least one ChIP-seq meta-cluster of the factor in the promoter, -1000 to +100 bp from the transcription start site

Bound genes (596):
Ac13E, Acat1, Acbp1, Acsf2, Ada3, Adck1, Adk2, alphaCOP, alphaTub84B, amon, AMPdeam, Ank2, Anp, AnxB10, aph-1, Apoltp, app, APP-BP1, Aptx, aralar1, Argk1, Arl5, asRNA:CR43257, asRNA:CR44192, asRNA:CR44431,
asRNA:CR44512, asRNA:CR45928, Atf3, bbg, bbx, Bdp1, Best1, Best2, betaggt-I, Bhmt, Boot, Brf, brwl, Btk, Bulli, bves, C3G, Cad86C, CAH3, CaMKII, CAP, capu, cathD, CBP, Cbs,
Cdc16, Cds, CG10077, CG10147, CG10413, CG10600, CG10602, CG10747, CG10859, CG10962, CG11309, CG11357, CG1142, CG11444, CG11710, CG11755, CG11857, CG11899, CG11964, CG12118, CG12194, CG12299, CG12316, CG12643, CG1275,
CG13016, CG13018, CG13082, CG13101, CG13390, CG13392, CG13501, CG13531, CG13566, CG13631, CG13671, CG13807, CG13919, CG13921, CG13933, CG14100, CG14440, CG14441, CG14502, CG14671, CG14805, CG14817, CG14965, CG14984, CG15027,
CG15043, CG15120, CG15390, CG15643, CG15771, CG15784, CG1602, CG1607, CG1632, CG1635, CG17075, CG17294, CG17726, CG1774, CG17778, CG17834, CG1785, CG17896, CG17982, CG1806, CG1812, CG1907, CG2004, CG2145, CG2246,
CG2258, CG2608, CG2698, CG2816, CG2852, CG2921, CG2930, CG3009, CG31098, CG31145, CG31778, CG31789, CG31807, CG31808, CG31855, CG32100, CG32115, CG32243, CG32512, CG32590, CG3270, CG32767, CG33116, CG33465, CG34056,
CG34126, CG34213, CG34288, CG34289, CG3437, CG34376, CG3552, CG3609, CG3792, CG3860, CG3919, CG4101, CG42240, CG42268, CG42353, CG42394, CG42637, CG42671, CG42673, CG43069, CG4338, CG43658, CG43783, CG44325, CG4496,
CG4497, CG45544, CG4558, CG4586, CG4968, CG5098, CG5254, CG5390, CG5611, CG5757, CG5758, CG5805, CG5910, CG6006, CG6415, CG6565, CG6656, CG7029, CG7110, CG7148, CG7183, CG7220, CG7246, CG7342, CG7369,
CG7379, CG7460, CG7536, CG7601, CG7632, CG7668, CG7737, CG7896, CG7943, CG7966, CG7988, CG8034, CG8036, CG8043, CG8079, CG8100, CG8132, CG8188, CG8306, CG8320, CG8419, CG8490, CG8526, CG8892, CG9004,
CG9147, CG9399, CG9467, CG9706, CG9784, CG9815, CG9948, CG9981, chas, cher, CHES-1-like, chif, CHMP2B, chn, Chro, Cht11, CIA30, Ciao1, Cmpk, cnc, Cnep1r2, Cnx99A, Coq7, Cp190, cu,
Cyp310a1, Cyp6u1, Dbct, deltaCOP, DIP1, Dll, DNaseII, dnr1, Dp, Dp1, Dph1, Dpit47, Drat, ds, dsd, Dys, Dysb, E(z), eEF1alpha1, eIF2Bbeta, eIF6, elav, Elp5, EMC4, EMC6,
Eno, Ent2, Eogt, ERp60, Ets96B, Fam92, FBgn0003328, FBgn0028336, FBgn0036999, FBgn0259700, FBgn0260441, FBgn0265180, FBgn0265191, Fbw5, Fhos, Fkbp14, fkh, fliI, Flo2, Fmo-1, Fsn, fw, fws, fz3, Gapdh2,
Gas41, Gcn5, Gdap2, GIIIspla2, GILT2, GlcT, Glyp, Gmd, GNBP3, Gpat4, Gprk2, Grx5, Gs2, GstO3, GstT4, Gyc76C, Helz, Hem, Hexo2, Hmg-2, Hmt4-20, HP1b, Hpf1, hpo, HPS1,
Hr96, Hsp27, Hsp83, IleRS, imd, inc, Ino80, IntS6, Inx7, Ip6k, Irbp18, jagn, jbug, Jheh1, Jheh3, jing, Jwa, Kal1, Kank, Kmn2, l(1)G0320, l(1)G0469, l(2)k01209, l(3)04053, lama,
Lamtor3, LanA, Ldh, lin-52, Lmpt, lncRNA:CR31044, lncRNA:CR31840, lncRNA:CR42794, lncRNA:CR43126, lncRNA:CR43287, lncRNA:CR43399, lncRNA:CR43654, lncRNA:CR44091, lncRNA:CR44149, lncRNA:CR44392, lncRNA:CR44712, lncRNA:CR44723, lncRNA:CR45168, lncRNA:CR45234, lncRNA:CR45517, lncRNA:CR45609, lncRNA:CR45627, lncRNA:CR45643, lncRNA:CR45650, lncRNA:CR46006,
lncRNA:CR46036, Lpin, lute, Mad, magu, mal, Mal-A5, Map205, Mcad, mei-41, MESR4, MFS10, MFS18, Mgstl, Mhcl, milt, mir-4978, Miro, Mkk4, mlt, Mo25, Mon1, moody, Mrp4, mRpL23,
mRpL24, mRpL41, mRpS2, msi, mtgo, Mtl, mts, mtSSB, Myo95E, MYPT-75D, nAChRalpha7, Nadk1a, ND-75, ND-ASHI, Neb-cGP, nebu, Nepl19, Nepl20, NHP2, ninaG, nkd, Nopp140, nord, NTPase, Nup37,
or, Or9a, orb, orb2, osi, out, oxt, papi, par-6, pdgy, Pdp1, Pex11ab, Pgant1, Pgm1, ph-p, phr6-4, pic, Piezo, PIG-G, pigs, PNPase, pnut, pod1, PolD2, pont,
prage, Prp16, Ptpmeg2, Pvf1, px, Pyroxd1, Rack1, RapGAP1, Rcd4, rdgC, Reck, Reg-5, Regnase-1, rhea, RhoGAP16F, RhoGAP19D, Rhp, RluA-1, row, RpL18A, RpL23, RpL27A, RpL32, RpL34b, RpL7A,
RpS10b, RpS2, RpS27, RpS28b, RpS7, Rrp40, Rtel1, SA1, Samuel, sc, scaRNA:MeU5-C46, Sclp, sd, sdk, sds22, sea, Seipin, Setd3, sgg, shep, shn, Sirt6, Sk1, Sk2, SkpA,
SLC5A11, SLIRP2, smg, Smyd3, SNF4Agamma, snoRNA:185, snoRNA:M, snoRNA:Me18S-C1831, snoRNA:Me28S-A774a, snoRNA:Me28S-A774b, snoRNA:Me28S-A982a, snoRNA:Me28S-G3255a, snoRNA:Me28S-G980, snoRNA:Or-aca5, snoRNA:Psi18S-1347a, snoRNA:Psi28S-2626, snoRNA:Psi28S-2949, sns, Snx21, sob, Sodh2, sp3, spi, spn-B, Spn100A,
spri, Sptr, Sptz, spz3, Src64B, srp, Ssl1, SsRbeta, St2, sta, stg, sti, Stt3A, stv, stwl, Su(P), Svil, swa, Syx4, t-cup, tai, Tailor, tal-1A, tal-2A, tal-3A,
tal-AA, Tango10, tank, TBC1d7, Tcs5, Ten-a, TH1, tin, Tina-1, tmod, Toll-7, Tom, Traf6, tral, TRAM, Trmt6, tRNA:Gln-TTG-2-1, tRNA:His-GTG-1-2, tRNA:His-GTG-1-3, tRNA:Tyr-GTA-1-7, tRNA:Tyr-GTA-1-8, tRNA:Val-TAC-1-1, Trp1, Tsp3A, Tsp42El,
tst, tty, Tusp, tutl, tweek, twz, tyn, Uba2, Ufsp1, Ugalt, Ugt302E1, Ugt302K1, Uhg4, Unc50, ver, Vha100-2, Vha16-5, viaf, yin, yki, yps

Factor: lbe (ladybird early)
